# Parietal_lobe (part 4 of 4)

Organism: Homo sapiens
Source: Enrichr library Jensen TISSUES
Set type: genes or proteins expressed in a tissue or cell type
Resource: http://tissues.jensenlab.org/

Genes, continued:
ITGB1, MAPRE1, RAC1, COPS9, VAMP1, ANKRD49, SLC7A8, ITGA9, CUEDC2, HPS3, CIB1, CCDC86, ADCY3, MFF, CREB3L3, SAMD1, LYSET, NAPG, INO80D, HNF1B, AAK1, CD6, IGHMBP2, PNPLA2, GRK2,
NFIA, LAPTM4B, ZNF629, MYO7B, ZNF394, EVI2B, NOTCH1, RPL21, SEC14L1, BCAS1, GSTZ1, MRPL34, ANKRD10, MCUR1, POMZP3, CDH10, GALE, TNIK, RPS6KA2, TCERG1L, SNRPD2, CRYAB, WASF3, HPS1, PCSK1,
CAMLG, OAT, CD47, SLC75A1, CEP41, AMOT, COX19, PSAT1, SERP1, PRODH, AFF2, ERC1, RNF14, IMP3, FN3K, MRPS2, KNCN, SMARCA5, SIGMAR1, NPC1, STARD7, BEST1, KDELR1, SEC31B, XPA,
EIF4E, SH3PXD2B, LYPLA1, MID1IP1, WDR6, ZNF511, RNF8, KLHDC9, UROD, LARP6, PTPN14, KCNN3, CRNKL1, A4GALT, IER3IP1, CLCN2, TRAPPC9, BZW1, WDFY3, LPCAT4, WRNIP1, COA5, HSD3B1, CROT, ZDHHC11,
CNKSR3, TADA2B, CCDC83, JUP, SSTR4, RPS27A, EIF4G2, FAU, VN1R1, CBL, CHID1, HINT1, ELOF1, SCGB1C1, TRIP10, PDCD2, REV1, PSMD3, FNTA, DTNB, TOM1, COPS6, IRAG1, POGZ, BRSK1,
BLTP1, UNC13A, B4GALT2, KDM4A, ATP1A2, RASSF5, SRRD, SLC30A4, SNRPG, MARCHF2, EEA1, RBMXL3, EMC1, KCNJ3, INKA2, GABARAP, C4B, CENPBD1P, FNBP1, MLH1, DNAH1, YIPF4, PPT2, AKT3, PIK3C2B,
VPS39, AKR1C2, MSI1, LRRC4, BCAR1, FBXO11, ZC3H14, ASL, PPRC1, QNG1, GRIK1, KCNB1, KLHL28, ACAT1, FRAS1, HMX3, ZFYVE16, DUSP11, EMC3, ACSL5, NDUFA2, LEO1, ELMOD2, MRPS27, SLC39A13,
STARD4, ANKRD16, ARHGEF16, CEP57L1, EGFR, PGBD5, HLA-DPA1, CLCN4, RAD17, LRRN4, PHLDA3, TPMT, TMF1, CRYM, EIF6, POLK, FADS2, MRPL2, RIN2, SSBP3, SLC18B1, FAM184A, RPS2, DHCR7, NEURL1,
CHPT1, TSPAN5, S100A5, GPD1L, UBTF, RUFY3, HTATSF1, KCTD1, NAV2, TRA2B, CARMIL1, ZC2HC1A, PHLDA2, CNN3, FASTKD1, PIDD1, FAM3A, WHR1, ZNF678, SMAD3, CWF19L2, VSIR, FRMPD4, SPOCK3, AASS,
DCAF16, ATM, PTGR2, SLC35B2, MSN, EAF1, CLOCK, ID4, ZDHHC8, H3C1, MTARC2, COMMD8, H1-10, SCAI, CABLES2, GSTM5, CARF, CASTOR3P, APTX, FAF1, AMT, IL1RAPL2, CEP85L, ZNF875, G2E3,
SPAG11B, TSLIG3B, FAM234A, DUS2, C12orf57, CCDC117, NBR1, TMEM160, RTRAF, PTBP2, PPP2R5E, B3GALNT1, MFSD6, PLEKHG5, SSTR1, NUMB, ZNF524, ENAH, ABCC8, ANAPC2, SOX9, NSRP1, B3GNT4, C14orf39, MIER2,
GIMAP7, C11orf68, MAP3K11, COQ10B, TMEM116, SUMO3, ITGA3, LCE1D, UBE3A, KLF3, PEBP1, NUMA1, PTPRG, DYNC2H1, PTDSS2, CDH6, PLEKHM3, MAK16, RORB, QRICH1, ABI3BP, SOS2, PRPF31, ARHGAP21, SEPTIN4,
ZRSR2P1, NFIC, CAPN7, FADS3, OPHN1, SRSF2, PIP4K2A, TPM2, EPM2AIP1, ZMYM5, MGLL, FAM229B, PACSIN3, SPTAN1, RNASE1, URGCP, TMEM263, PJVK, PRPS2, BAG6, MED1, CCDC97, RAB6B, ITM2C, LLPH,
SARAF, PITPNM1, INPP5K, TRIM44, FUT9, HACD3, FKBP1C, ZNF706, FAT3, TAFA1, CCNT1, MRPL4, GLRB, NAPRT, PTPRR, RHOQ, FOXL1, PIGK, MAGEE1, EMILIN1, DNAAF9, GPR176, CLUH, DCTPP1, LRRC8A,
TFDP2, METTL26, CYP2D6, SMPD3, PTPRD, MEGF8, HMGB3, P2RY1, CDS1, NOMO1, CACNA1G, NCKAP1, PLXNA3, TGFB3, WNT6, CHST15, MALSU1, SIDT2, EIF3E, FAM50B, CPEB1, CAPN5, ADAM23, CSRP1, SDHA,
NUP133, LRRC23, XPC, HNRNPR, SUSD1, TP53BP1, TRIM33, GNS, NET1, SACK1B, SLC31A1, PCNX1, DMAP1, TM6SF2, SNRNP25, SERPINF1, TMEM168, LARP4B, STRIP1, NDRG3, HNRNPM, PHYHIP, TTC8, AFF1, GOLPH3,
PTPRU, MORF4L1, ARHGAP30, NUP214, BRICD5, CENPS-CORT, GULP1, SMIM19, CASC3, UTP3, FXYD3, CAMKV, MPC2, ASF1A, NXN, CCDC91, SLC35A2, PLA2R1, PMM1, CRTC3, FMOD, XKR6, RASA4, ZFY, BZW2,
KIAA0232, H3BPU6, SLC45A3, LYSMD1, ZNF335, ZNF780B, RSAD1, NAA25, BNIP2, ZNF652, SHROOM2, TMEM64, LIF, KANK3, THUMPD3, GMPS, FOLR3, PTPN5, CTSH, VAMP3, SESTD1, RELN, CCZ1, ANXA1, RNH1,
HINFP, C1orf50, COPB1, SLC7A10, TUBB1, RIMS3, WNT5B, SNN, FAM89B, ALAS1, CAMK2A, USP39, USP49, DACT1, WDR55, PTPRJ, ST3GAL2, SPMIP5, CMYA5, SRCIN1, ST8SIA3, DAZAP2, CRTAP, VTI1A, SF1,
NDUFAB1, ADAR, RBSN, PWP2, BLOC1S2, BSG, PDE5A, ARMC5, USP46, STAG1, METTL5, CYP27A1, GPR155, RSPO2, CAPNS1, DDX47, AGTPBP1, PPM1E, SAP18, APOL2, GPM6A, TPGS1, PRELID1, FGFR2, NUDT15,
MAP3K4, ATE1, PKN2, CERS1, NRDC, PTN, ZCRB1, TSC1, ZNF354A, IKBKG, MAP6D1, VAMP2, GPR27, ZFR, RBL2, SNX32, TRIM41, TCP11L2, RAB31, DIAPH1, MZT2B, TCOF1, LYPD5, REEP1, PCYT1B,
REEP3, BEX2, CSTF2T, UBE2H, DKC1, ITGA5, SDAD1, NDUFAF4, UNK, RAI1, AFF3, ZNF513, GJC1, SMU1, NDUFV3, ZNF518B, CLDN12, FAT1, GNL3L, TTC14, RASGEF1C, CFAP43, IDH3B, IFIT3, KDM6B,
FLNB, ANKK1, BCR, TAX1BP1, ANGEL1, CORO6, PSMA2, OTUB1, BCORL1, ZNF626, OSTF1, LAMB4, FBLN5, XRCC6, SLC25A1, TMEM87A, EIF4EBP2, ZNF281, PAGR1, CYSLTR1, WASF1, TM2D3, NR2F6, TPM4, ZCCHC12,
SND1, ULK4, DDX56, UCHL5, RSRC1, OLFM2, EIF2S1, NINL, MAP7, KCNG1, RBM18, PLEKHB2, MTF2, DIPK2A, STARD3NL, TRAPPC12, FBXL19, PLXNA2, ANXA2, OLIG2, SUDS3, SNRPC, SPRED2, GLRX5, ZMAT1,
EFHD1, MTERF4, PPY, RAD51C, FAM32A, CERKL, SRRT, RBM12B-AS1, ZNF714, SLC4A3, TMEM126A, ASAP1, FAM43B, EID2, RICTOR, DEFB114, SLC29A3, SSBP1, DLX6, MCFD2, HSD17B8, RIBC1, GPR137B, DTX4, MED13,
RRBP1, WDR46, REX1BD, SYF2, PLEKHH1, CDC50A, TCEAL4, IQSEC2, C8orf44, CASTOR1, RNF26, PDZD11, TUBB3, CSRNP1, HMOX2, CARS1, CMTM1, TMEM127, MYOZ1, TULP4, POLR2F, PEPD, OTUD7A, PPP6R3, LEPROTL1,
MXRA7, RHBDL1, ITGB8, HERC3, TMUB2, IBSP, ANO3, TBC1D2, PLPP1, ZNF439, COPB2, NAA38, MCAT, OR5T3, OSBP2, RPL12, SMYD4, ATP5MC2, ZNF75D, IL13RA1, KATNB1, VPS8, SLC2A3, ZNF618, MPHOSPH9,
CNTFR, SLC4A10, LAMA1, DSC2, MOSPD2, SQLE, MIOS, RFT1, EOMES, ECHS1, ANKZF1, MRPL16, RNF111, WDR47, ZNF532, SLC25A6, LIPE, CORO1B, NSUN2, SLC50A1, RANBP3, ITGAL, GMPPA, GOLGA3, SGCB,
SFSWAP, TRIM74, UBR2, TTC13, C2CD3, SLC44A1, PHC1, NTNG1, RNPS1, B3GNT1, EHBP1, MACF1, DMXL2, AP3D1, CDC42SE1, CCDC14, RBCK1, USP47, ATP6V1H, BCLAF1, OCSTAMP, B4GALNT2, CDK14, PPT1, TLX2,
STX4, BFAR, LAMTOR3, FAM167A, NAA10, SCG3, HIPK1, CTTNBP2NL, APOL1, CD83, FOXE3, RNF167, GAB4, SUN1, PKM, SCAF8, SLC35F5, FZD4, GNPTG, SULT1A1, MGAT5, PDIA4, ACHE, ZNF841, CTSL,
TBC1D10A, MAGED4B, MNMIP1, TVP23C, SYCE1, PRKRIP1, SLC25A13, GNAQ, ALKBH5, B3GAT3, ARL6IP1, ZC3H15, ACOT8, SH3BP4, CFAP298, GLO1, ABHD5, SVOP, CKMT1A, PHF23, ILK, FANCL, CDC42EP1, ZNF566, KLHL12,
RHOT1, TM7SF3, ESCO1, AFDN, METRNL, TUBB, KLKB1, MMUT, GALNT16, GID8, TP53RK, SGF29, CSE1L, HEBP2, TRPM2, LHPP, DPY19L1, RFX4, NME5, METAP1, MMADHC, C1QTNF6, COMT, CLCN3, SFRP5,
SNX6, DKK3, CDK17, PNPLA6, ATP6V1G1, PPP2CA, VSTM2A, SLC6A6, ARHGDIB, GRK3, NBPF3, LDB1, SERINC1, BIRC6, PURB, ALG8, ATP2B2, MISO1, APLNR, ABI2, KCNV1, SCG5, PKD1, NEUROG1, NNT,
POPDC2, PDZD4, LCE3E, UQCR11, NUTM2A, ZNF222, DDB1, VCL, SPDYE3, ATF2, LETM2, EPB41L4B, KIF23, PGM3, GNAZ, PACS1, MTMR6, TSPAN31, DENR, SPG7, HNRNPUL2, BAIAP2, TARS1, ZNF236, LRRC4B,
VBP1, IGSF21, SCLT1, GCC2, PTCH1, CDKL5, ADGRE5, UBE2F, SLC25A5, MBNL1, MLXIPL, CTNNA2, HMGB2, SAMD4B, AGAP1, MOSPD3, CDK11A, TMEM209, HSP90B1, ERBB3, AGPAT1, ABITRAM, KCNT2, YY1AP1, H4C3,
ARMCX1, UXT, ETV1, TMEM70, RAD1, TBC1D8B, SERPINB6, STMN3, POLL, SMPD4, PGAM2, EDNRB, YWHAG, CNGB3, RNF25, GRIN3A, SUGP1, SNX9, TM9SF1, SRR, TMEM170A, PIP4K2B, SCAND1, ZCCHC14, NEK4,
PAXIP1, RHOB, LENG1, DPYSL4, CRTAC1, TMEM126B, ARIH2, FAM53B, LPIN1, SF3B6, ERLEC1, DMRT2, PDIA5, CYB5R3, FAM107A, TAF9B, INSIG1, TPD52, POLR3C, FAM161B, RPL37, MOCS2, RTL8C, WDFY1, PIGO,
RANBP6, CDKN1A, H2AZ1, TMEM109, NT5DC2, CIMIP2C, FAM91A1, TOMM34, PSME1, NXPH2, CEMIP, P2RY14, RIF1, NPRL2, PRUNE2, EGFL8, RAB5B, ZNF385A, CYSTM1, PRDM15, RFK, BID, PRDM4, LDB2, PPP3CA,
KCNJ4, PRRC2C, LIPJ, ZMPSTE24, PXN, MMP16, SCOC, FBXL14, PRCP, QSOX1, SEPHS1, PPP4R4, TMEM14B, REV3L, EIF2AK4, KCNH4, DALRD3, TLE1, RGS11, EML6, PANX1, ZNF641, CDK20, CEP170, VPS36,
TRIM9, CFAP36, ZMAT4, SAFB2, USP37, P2RX7, RUFY1, DCP1B, ADRA1B, OPA1, TASOR2, MAPK8IP1, MROH9, PRICKLE4, NAGLU, PSMC3, WNT10B, AGA, ZNF197, ISG20L2, MBD1, PIGT, GTF2H1, DRC2, SLC38A12,
LONP1, EFHD2, SLC11A2, ZC3H13, DENND1B, FAM8A1, DPM3, CYP4F2, C21orf91, RHBDL2, AGK, PAM, DCTD, TTYH2, PRDX2, SPATA18, HECW1, NHP2, MPPED2, PURA, RRS1, S100A11, RCOR2, ZDHHC22, LRRN4CL,
NKAPD1, SMAP1, PRTFDC1, DAAM1, GDPD1, MRPL14, PEX5, ATG14, LIN7B, CSDE1, FKBP2, DDX39B, DNAH10, RPN2, MBTPS2, GFER, ADGRG1, SEMA3A, UBR4, CEP170B, BLOC1S1, KTN1, TYW1, TDRKH, SEC61G,
SF3A2, RBFOX1, MYO9A, NUP98, CACNG3, GTF3C5, ARHGAP17, ALDH4A1, HOXA7, USP42, SNRNP40, CIMIP4, FZR1, RNF175, ARHGEF3, TSC22D1, ORAI3, USF2, LRP1, C6orf136, AP1B1, RABEPK, NDUFB6, AHCY, MON1A,
ZNF687, CIBAR1, ACSS1, CMTM5, DCAF10, ATP8B2, KCNC2, ING2, MARCHF5, RNF44, ACOX1, HIGD2A, DNAJC18, NLK, CSMD1, WDR48, NRIP2, PTGR1, GNG5B, INIP, HTR3B, RPL22, TTC21B, PCDHB13, DMRTB1,
RPS3, MPV17L2, SCN4B, ZKSCAN1, LRP1B, OMG, DDX49, PAQR7, HSF1, GPR26, HIC2, SLC46A1, CHMP2B, TENT4B, PKIG, SMS, ZBTB9, TM9SF4, PRDM2, RBM15B, AHR, ENO1, GPBP1, ZNF529, ZSCAN29,
SULT1C3, CD59, OR1K1, MYOM2, LRRC59, ZNF764, DLL3, RAB13, PDE7B, VPS72, CYC1, CS, PTMS, CASKIN2, USP5, NOTCH4, NAXE, CDC73, TUBA4A, GAB3, NUDT12, TRAF7, FBXW8, NFXL1, VSTM2L,
NPLOC4, DXO, HSF2, OTUD7B, NQO2, ROCK2, DCAKD, EHD4, FAABTP, RPS12, FLCN, PANK2, RPS23, SNX15, BUB3, STK32B, COQ9, ARHGAP32, RPS6KL1, NDUFS7, HOXB3, SDHB, ALG2, MRFAP1, CLN6,
TBCC, SPZ1, LASP1, PHF1, SLC26A7, DIS3L, COQ5, TRPM7, SGTA, RUNX1T1, PLD2, PODXL, RPL10A, HIP1R, GIGYF2, RYBP, TRIM68, MIDN, CLTRN, GATAD1, POLR2C, RDH14, NPIPA1, NAPB, SLC25A15,
GABRR2, HDAC6, TPCN2, MYNN, REL, TOX4, APLN, HSPD1, SEPTIN2, FBXO8, CCDC12, RPLP0, NEK6, CALM3, UBE2V1, RCE1, LAT2, FAM178B, RAB40B, PPP6C, RPL31, LPL, PNMT, NAGK, WASL,
GGA1, MEF2A, APP, RBP4, TBL1X, SEC11A, SPINK4, CHMP3, PDXDC1, ICAM5, CYLD, SYNE1, DHFR, DERL1, IKZF4, MAP2K2, IFT57, KIF17, ANO8, KRT40, CMPK1, RRP1, CARHSP1, TRAFD1, AIFM3,
SDR39U1, TADA1, PES1, TPBG, PCDHB15, KIAA0513, PBX2, ERBIN, RPL17-C18orf32, MVD, ENTR1, FMN2, GNAL, JAG2, DENND10, TOPBP1, PRR7, OCA2, IDI1, TTN, SLC32A1, SMC1A, PRKACB, NRG4, ZNF575,
INSR, ANKHD1, HRH1, CD53, ST3GAL4, NTMT1, FOLR2, ZFP91, TEPSIN, PHACTR1, DLD, CXCL2, PGAM1, NCKAP1L, DCUN1D4, COL9A3, GKAP1, KDM5B, SH3BP5, CCDC124, TRAK2, GPRIN1, RFTN2, ARHGAP4, KRT10,
C6orf62, SRL, CYREN, HSBP1, TMEM59, ARL6IP4, LAMC2, TECR, OTUD5, ARPIN, WAPL, MBOAT1, PGRMC2, SEMA4B, DNAJC25, XAF1, PROK2, AGFG1, LSM14B, H2AC25, PDAP1, LYAR, C11orf24, CDK5R2, CPNE8,
CDK16, BAALC, MBP, ADAM11, LIMS4, TTYH3, SGSM3, TMEM98, FXYD7, RC3H1, TLE5, ZNF337, GATM, SNAPC3, TF, KIAA1143, SPARCL1, HLF, IFNGR2, KCNC1, MINDY3, SUPT16H, LIMD2, SLC2A4RG, PRRC2B,
FNDC4, PSMB4, CBLN1, TBCA, KIF21A, FOCAD, DNAH17, SKA3, DRD1, UTP25, TSSC4, CALCOCO2, SRC, NPAS3, OSBPL2, RIPK1, ZDHHC2, AP5M1, PCBD1, MBD6, DNAH6, ITFG2, MKNK1, USP33, VIP,
TOP1, AZIN1, PDGFA, ATP5MC1, EMC7, SLC25A4, CCER1, PDE2A, TMEM69, SDR42E2, BMI1, UFL1, SLBP, DHDDS, EDEM3, LAS1L, CD22, BRD8, MRPL11, NACA, PSMD10, CENPB, RNF150, S1PR5, FAM171A1,
URB1, PAFAH1B2, ZBTB20, MARCHF6, XIAP, FRMD8, PRPF38B, SYNGR1, GRIA4, TAC3, RNF10, RBMS1, INTS15, COG3, KLC1, FUT8, SCN4A, AP3S1, CA4, GARIN5A, UBA5, NDUFC1, SRSF1, PCYT1A, PRPF19,
BEND6, IFT81, ATG12, WDR36, ALKBH6, IFT80, SLIT2, MZB1, SLC25A47, AADAT, SLC25A14, MRPL15, DELE1, TBC1D17, PPIG, NFE2L2, RNF112, TMEM184B, CGGBP1, CFAP45, LUC7L2, LYSMD2, SNRNP27, GNAS, ZNF791,
GEMIN5, TP53INP2, ZNF257, AMN1, SETD2, SCP2, CDH13, DYNLT2B, LHX6, BANF1, MRPL33, TYRO3, ADGRF5, ABCB8, SMCO4, NENF, UBAP2L, HINT2, FOXO1, SCAMP5, ALDOC, IRF2BPL, GSTM3, HNRNPAB, ACBD4,
TMEFF2, GSPT1, PDHB, PPIL2, GPALPP1, B4GALT6, TBCK, APLP1, MEA1, NR2F2, HES1, ALG1, LEMD3, TMEM68, RASGRP2, CSPP1, UBR1, A2M, H3-5, PLD1, GOLPH3L, TOM1L2, GSTM4, LMBR1L, NGB,
STRBP, SLITRK5, RPL18, DHTKD1, SERAC1, CBR4, ERCC1, DDX25, SLC4A4, SCPEP1, AGPAT4, INTS4, AGO1, MGAT5B, POM121, PAGE1, PLXNB3, SPATA2L, TMEM115, AMBRA1, PPDPF, ZBTB25, RALGAPA1, SH3GLB1, ATP6V0A1,
QTRT1, VPS16, TMEM132B, DHRSX, SIVA1, EVI2A, ZNF32, TMX4, PDCL3, CIZ1, P2RX5, TMEM216, TAPT1, CD34, ZMYND11, PGM1, KLRC2, FXYD1, KCNAB3, ALMS1, ZNF30, RHOU, SIPA1L3, VKORC1, NDUFB11,
GALNT17, OSBP, PLP1, GTPBP10, ILF3, CELF2, FAHD1, PSENEN, CACUL1, CCNC, RPL30, FCMR, GORASP1, FRS2, WSB1, ASPA, CLCN6, XRCC1, DIP2B, AKR1B1, DDX3Y, SOCS5, MED9, TPPP, EBF4,
PPP2R5B, FYB1, SELENOF, H0Y5Z1, FRG1, AK5, SRD5A1, ORC5, SORL1, ARRDC3, SIK2, VGF, PACSIN2, BEX4, EVL, IHH, TRMT5, ZRSR2, TACC1, ERO1A, USP30, LMF2, AP1S1, TRAF6, GOSR1,
ACTR6, TALDO1, TATDN1, PEX11B, CAP1, MYL12A, RRN3, SPRY2, BLOC1S6, AEBP1, MINDY2, LSM6, RMC1, TFEB, PLPP3, GLUL, FLG, RPS17, EIF1, B4GALT5, DNAH3, BCAP31, GAP43, KLHL38, CHMP4B,
LSMEM2, COMMD1, FLOT1, ALG9, ZDHHC23, GUCY1B1, CHRAC1, ANTXR1, PLRG1, PRKAG2, TOP3A, GLIS2, MX1, CCDC183, ZC3H8, SEPTIN3, FGD4, POU2F1, MCF2L, CD109, SH3BP2, PSMD1, WBP11, EPG5, ICMT,
TAB2, POLM, OR10G3, DDR2, ALKBH4, CCDC120, PPP2CB, SLC6A1, PSMB3, GNA14, TTI1, G6PD, DPYSL2, MAGI2, PPIL3, SMARCD2, ZNF174, TLCD5, LRRC49, CZIB, CASP8, DUSP23, ATF7IP, EIF1AD, RAP1B,
MAPK9, ARPC5, PCMT1, PRR30, FRS3, SUMO2, SLC35E2A, RBM7, CA14, RPRD1B, GPATCH4, BLTP3B, TGM2, ETV3, Q8NAT4, UGCG, CDH22, RASL10A, PPARGC1B, CLDN14, MRPL47, WWP2, GNL2, SARS2, KLF12,
TBL2, ZNF587, XRN2, SLC33A1, RFC5, SPTY2D1, CHD1L, NFATC3, YARS2, SERGEF, SREBF2, RASGEF1A, BCL2L1, GRHPR, LIMS2, DMPK, TCF12, CBX5, FOXJ3, RYR2, BRINP1, PAK1IP1, KAT2B, PAK4, RASSF4,
ANKRD20A1, GNAT2, DDIT4L, NACC2, TMTC4, BABAM1, AGR3, SLC20A1, PALS2, RASSF8, RANBP9, MIR9-1HG, CD2, MYO18A, WIPF1, NOS1AP, PGAP1, WDR20, C1QL1, FEM1A, NOM1, SDE2, ELL2, BACH1, DPY19L2,
OR10G7, BICD1, CMIP, IFT54, LGALS3BP, LANCL1, HADHB, COG1, ABCD3, ACVR2A, CENATAC, RACK1, NPY1R, FAM174B, OS9, TCEAL9, PNPO, USP21, PPARD, SPHKAP, SET, ZNF708, LINGO2, IGBP1, ARID4A,
RRM2B, DRC11, TGFB2, H2BC26, YIPF5, RIGI, TARDBP, TBKBP1, SNRPD3, SLC6A9, BYSL, SULT4A1, MRPS30, MMD2, SHANK1, GALT, HSPA1L, TSPYL2, VPS35L, RFX7, NOSIP, UQCRC1, KIRREL3, ZBTB44, GARIN1B,
ZBTB33, C5orf24, PHF8, KLF6, LCMT1, FARSA, CMTM3, HSD17B1, MID2, CA7, SNX4, LMBRD1, MIS18A, ETS2, FAHD2B, CCDC149, PPP1R8, COX7A2L, LMNB2, TOR1AIP2, ILRUN, GTF2F2, CDCA3, LHX8, GALNT2,
RNF4, UBC, TLN2, HACD2, DGCR6, ATP8B4, USP45, RUVBL2, NDUFB5, BTBD1, FA2H, PMPCA, FAM222A, DYNC2LI1, S100A1, TMEM18, PPIF, RCC2, CAMK1D, DGAT2L6, RBMS3, BTBD6, ABHD3, ENY2, TXN2,
DAAM2, NME7, CRIM1, ESCO2, AP4M1, ITM2B, EXO5, CEPT1, SKIC2, SFT2D3, CDC23, TFF1, PRP4K, FGFR3, THOC6, GPR137, SPACA9, AKT1, PDCD5, HSF4, NT5C3B, IQCC, SPNS1, SRSF7, ECM1,
STIP1, ZNF75A, TSLIG3C, COQ4, GNA13, SPTLC1, PAK6, TRIM46, TUSC1, NDUFAF3, BCL7A, CCDC43, C10orf90, TMCO1, DNTTIP2, CLDN10, SLC35A5, KCNIP4, WASH6P, SAP30L, ACTR3B, RPS28, FTO, CRIPT, CTDSPL,
MYG1, IFITM1, PPM1L, MIEF1, WBP1, LRP10, ZNF624, TTC7B, WNK2, CAMK2N2, HTR5A, NUDT5, ARTN, ATG2A, SARS1, NPAS2, POLR3GL, PHLPP1, AKAP5, GGA2, MIA3, RTL6, CREG2, LILRB1, MTG2,
KCNS1, SERBP1, GMCL1, DCAF15, ZCCHC9, SREK1, ACTN4, ADAMTS4, ANKMY2, SH2B3, CPSF6, SLC16A4, PHLDB2, UBE3C, CREBL2, TPGS2, STX7, ZNF346, H1-4, ERG28, SLC1A5, LDHA, PDLIM7, ZKSCAN5, PIGF,
C11orf58, FHOD3, TBCB, MTHFD1, SPAG9, COX4I1, CRTC2, BORCS6, ELOVL4, SSBP4, SLC4A8, RTN2, GABRA2, CAPZA1, PEF1, GON7, EIF4E2, RNASEH1, STAG3, CPT2, UGGT2, RSL1D1, ARL6, SAYSD1, LYVE1,
METTL9, MACROH2A1, RB1, RAB8A, NMBR, H2AC21, ADORA1, MLNR, EGR4, SEC24B, MEGF9, CDC14B, ZNF585B, MARCHF9, AP1S3, HELQ, RASAL2, NBEAL1, NPM1, PSME3IP1, NGLY1, RPUSD1, PSMD12, CREB1, KIF13B,
POLR2E, RCC1L, CD68, MR1, UBN2, SAPCD2, UBA52, CLK2, LSP1, PLEKHG3, DCTN4, MICU1, C15orf61, DDX53, E2F3, SIRT2, NPTN, RNF168, HNRNPUL1, TMEM230, ARMC6, SF3B5, KIDINS220, TRAPPC8, CYB5D1,
APEH, UPK3B, SPRYD4, TSPAN32, UBFD1, KCNA4, PEX1, JDP2, PISD, FYRD1, BAG5, TIMP1, PSMD6, FAM135B, CTNND1, ARHGEF4, PEX6, LRRC47, CCNL1, EIF4H, ITGA6, RTF2, PARN, ZNF287, TUBB4A,
PPP1R35, STX18, ABTB3, STK11, SDK2, ST6GALNAC6, ZMIZ1, MSLNL, CLIP3, MCL1, PPP1R13B, CLK4, RPL24, LCMT2, TUBGCP6, CIPC, OBSCN-AS1, FUT7, TRPT1, KLHL26, FMNL3, SLC43A3, DHX33, SASH3, PLXNB1,
ZNF577, IL27, OAZ1, GRIN2A, ST3GAL3, PLCXD1, VPS4A, RABL2A, YEATS2, PFKM, DOCK3, RDH11, PLA2G15, STX1B, MTOR, PDLIM5, GATA2, SYNJ1, HNRNPK, PPP4R3A, NSFL1C, PTPRM, SCFD1, KCNAB1, FOXK2,
USP14, LRRC7, FAM3C, RAB9A, CNOT2, NPC2, DRAP1, SETMAR, HSD17B10, SUSD6, BTNL3, BRSK2, CTSF, STRA13, D2HGDH, BSCL2, INCENP, SLC38A5, DDX54, DR1, KAT6A, CPLX2, PIEZO2, ALKBH3, MCTP1,
GTPBP1, ABHD10, EBNA1BP2, NIPAL2, ADI1, UTP14A, MDGA1, SP8, PRKAG1, SZRD1, CBX4, PAPOLG, ATP6V1D, TMEM63A, SNCA, ZNRF4, MNT, IPO9, TIMP2, FHIP1B, NT5C1A, BICD2, C19orf12, RCAN3, PAXX,
HTR1E, GTF2I, ARPC5L, GATA6, CHCHD6, RILPL1, MRTO4, NHLRC2, CDH20, PPP2R2B, HDGF, EIF3CL, FEM1B, SH3GLB2, HEPH, SOX21, NCOR2, ENPP2, RAB3GAP2, NCALD, SLC48A1, SPARC, CIRSR, TRAPPC2, MPP2,
TMEM184C, SCAPER, DARS1, MRPS22, NECTIN2, CAMK1G, AGO4, RNF180, PHLPP2, SUOX, CHFR, USF3, KCNJ10, MRPS12, PSMC4, S100A4, IPO8, HBS1L, PLLP, NOTCH2, NDUFB4, HMGN2, IFITM2, ISY1, DIPK1B,
PROCA1, NDE1, POU3F4, AK9, INPP5A, CNDP2, OSBPL9, TTLL5, TEX261, CTTN, CFAP58, OSBPL7, SCAND3, HSPBP1, RHD, HVCN1, INSM2, ETV5, ZNF263, SLITRK2, ARHGAP1, RAB36, PXK, MAT2A, KDM2B,
HSPA12B, TMEM208, MAP4K3, PRPSAP2, CHRM5, CES4A, NEIL2, KLHDC1, BRMS1, METTL15, SYMPK, PLXNA1, OAS3, PFDN2, SRXN1, SYT4, ABHD17B, IFNK, ZNRF3, DACH1, FAM107B, ERH, UBR3, CCNY, KANSL1L,
DGKB, NDUFA3, TRMT11, DCLRE1B, TMEM258, TENM2, DNAJC12, SNHG32, CD46, NACAD, CRYBG3, LNPEP, SNURF, KPLCE, BTBD16, MRPS18B, SCAMP2, TBC1D25, INO80E, EXOSC9, UBB, THBS3, EMC2, TCHP, LTAP1,
DEDD, AMOTL1, OGFRL1, KANSL1, IFNAR1, LSM2, GNG5, KCNA6, CDC42, WDR83, GTF2H3, CDC42BPA, PDRG1, CDH12, SPOCK2, VPS26A, PPP1R11, FICD, POLB, NRBF2, PLOD2, ELP5, CAND2, SPDYE1, EPHA2,
TP53I11, EIF4EBP3, NEK7, DROSHA, RBBP7, PRELID3B, PEX16, GGPS1, KBTBD3, SFXN3, ARHGAP22, PSD3, BPNT2, RDH13, RAPGEFL1, DFFA, MDK, ORMDL3, PPP2R5C, SEC11C, SUPV3L1, COG5, PLAA, BSDC1, TRIP12,
RELL2, TSFM, RNPEPL1, RFPL2, ZNHIT1, H4C11, PLEC, RHPN1, ABHD4, ZC3H6, TFG, PAGE3, NCOA2, PFN1, MIS18BP1, TRIM26, PPP1R14B, DEGS1, TIMM17B, EXOC3, CMC2, EFCAB14, RFNG, POLR2H, CEACAM19,
SLC1A4, TCTA, DSTN, MITF, PSMD4, FOXJ1, GDI2, RHOJ, ACTR1A, CPAP, ZNF33B, SLC25A18, RNF34, QDPR, TERF1, JADE1, IRF3, MAP2K3, CTNNB1, TMEM242, ELFN2, NPEPPS, CWC22, CNOT9, NSA2,
GGCX, PMP22, CLDND1, ADCYAP1, CRY2, CFB, NPR2, PPP1CB, SLCO1C1, CEP192, PIH1D1, ZNF37A, MIB1, SDHD, FOXO3, CENPT, KHSRP, PDZRN3, OGT, HSPA2, SH2D4A, TXNDC16, MCC, CASP9, DNMBP,
SLC2A1, CAMK2D, TSR3, MED4, KLF2, A1CF, TERT, PCM1, TESC, FAM217B, PRKAB1, MANBA, FGF9, RRAGA, TAF1L, TULP3, PPP1R21, PNCK
